Gene set: IST-Mes1
Species: Homo sapiens
Database: Enrichr library DepMap WG CRISPR Screens Broad CellLines 2019
Set type: genes whose CRISPR knockout reduces the fitness of a cancer cell line
Resource: https://depmap.org/

Genes (395):
ABCA12, ABCB10, ABHD17A, ABT1, ACAA2, ACD, ACOT12, ACOXL, ADAMTSL5, ADAT1, AIMP2, ALG12, ANKRD24, APLP1, ARHGAP27, ARHGAP29, ARID2, ARID3A, ARID5A, ARL8B, ASF1A, ASF1B, ASPM, ASPSCR1, ATG4D,
ATP5F1A, ATP5PB, AVPI1, B3GAT2, BCCIP, BEND3, BICDL2, BLOC1S3, BLOC1S5, BORCS8, BRAT1, BRD8, BSG, C21orf58, C2orf78, CA5A, CAMLG, CCDC106, CCDC144A, CCNL2, CD200R1, CD2BP2, CD8B, CDC25B, CDC42EP3,
CDCA3, CENPF, CENPO, CENPP, CEP97, CERCAM, CFAP144, CHRAC1, CHTF18, CIP2A, CLUH, CMC1, CMIP, CNNM3, CNOT6, COA3, COG7, COQ7, COX10, COX19, COXFA4, CRK, CRTC3, CRYGD, CS,
CSNK1D, CTAGE9, CTDNEP1, CTU1, CXCL1, CYB5R4, CYP4F11, DAGLB, DAXX, DBNDD1, DDI2, DDX19B, DEPDC1, DGCR8, DGKA, DNASE1L2, DNM1, DNMT1, DOLPP1, DPF2, DPH1, DPM1, DPPA2, DPPA5, DROSHA,
DSCC1, DUSP3, EAF1, EBI3, ECT2L, EEF1AKMT3, EFR3B, EFS, EIPR1, EME2, EPC1, ERLEC1, ESRRA, FAM120A2P, FAM174C, FASTKD4, FCN2, FEM1A, FGFR1, FIS1, FOXM1, FSCN2, GALNT12, GATAD2B, GCM1,
GDI2, GIGYF2, GLI4, GLIS2, GLRX3, GLS2, GNPNAT1, GOLGA6L10, GOLGA8N, GOLGA8R, GPAT2, GPI, GPR62, GRINA, GSDMD, GTF3C3, H1-3, H2AC12, H2BC15, H4C1, HAAO, HCFC1R1, HCRTR1, HDAC4, HEATR3,
HES5, HLA-B, HNRNPA0, HNRNPA1, HNRNPA1L2, HOMER3, HOXA6, HROB, HSD3B7, IFI30, IL24, ILK, ILRUN, IMPA2, IRF5, ISYNA1, ITGB1, ITGB5, ITPA, JSRP1, KCNIP3, KCNK4, KCNK9, KCNN4, KCTD10,
KDM1A, KDSR, KHDRBS1, KIF18B, KIF20B, KIF2C, KLF1, KLHL12, KPNA2, KRAS, KRT18, KRTAP19-7, KXD1, LIMS1, LIN52, LRRC75A, MAF1, MAPK15, MAPK3, MAPRE1, MARCKS, MCF2L2, MCM10, MCRS1, MDC1,
MDM2, MICOS13, MLX, MMP25, MOBP, MORN2, MROH6, MRPL1, MRPL23, MRPL51, MRPS2, MTCL3, MTMR14, MTRF1L, MUS81, MYCBP, MZF1, NANOG, NCOA4, NDUFA3, NDUFA5, NDUFAF7, NDUFB3, NDUFB5, NDUFB7,
NDUFC2, NDUFS8, NEMF, NGFR, NIF3L1, NODAL, NQO1, NR1D1, NSD1, NSMCE4A, NT5C3A, NT5C3B, NTHL1, NXT1, OR4C13, OR4N2, OVCA2, OXA1L, P3H1, PAK2, PBLD, PBRM1, PCDHA4, PDCL3, PDS5A,
PEX1, PHLDA3, PIGS, PLEKHN1, POC1A, POLE3, POLQ, POMP, POTEC, POU2F2, PPHLN1, PPME1, PRKAA2, PRX, PSG4, PYGO2, RAB14, RAB18, RABGEF1, RAC3, RAD54L, RANBP3, RB1CC1, RBM12, RBSN,
RBX1, RDH10, RER1, RHPN1, RNF103, RNF41, RPL13A, RPL22L1, RPUSD4, RRAGA, RXRG, SACK1H, SCAF4, SCLY, SCO2, SCRT1, SDHAF1, SEPHS1, SERF2, SETD5, SGPL1, SLBP, SLC12A9, SLC1A5, SLC25A28,
SLC25A37, SLC26A8, SLC2A1, SLC35C1, SLC35F2, SLC38A12, SLC52A2, SLC9A3, SLMAP, SMARCA4, SMCO4, SMUG1, SOX15, SP2, SPRING1, SRMS, SRSF9, ST13, ST3GAL1, SUCLG1, SVIP, SYNE4, TAF1A, TANGO2, TANK,
TBC1D29P, TBC1D3F, TBL1XR1, TBP, TBX4, TEAD4, TFAP2E, TIGD5, TIPRL, TLCD3B, TLE1, TM7SF2, TMED1, TMEM127, TMEM165, TMEM167A, TNFRSF12A, TNFRSF8, TNKS, TOP1MT, TP53INP2, TRAPPC2L, TREML2, TRIM37, TRIM49C,
TRIP13, TRNP1, TRPC7, TSSK3, TTC31, TTF1, TUBA4A, TUBB4B, TUBD1, TUBG2, UBA6, UBALD1, UBE2C, UBE2O, UBE4B, UBFD1, UCHL5, UGT2B11, UGT3A2, UIMC1, UQCR10, VCL, VPS39, VPS45, VWA8,
WASHC2C, WASHC3, WASHC5, WBP1L, WDR54, WDR62, WDR83OS, XTBD1, YPEL1, YPEL4, ZDHHC22, ZFP36L2, ZNF24, ZNF335, ZNF506, ZNF551, ZNF623, ZNF696, ZNF875, ZPBP2
